USP1 (Homo sapiens): relations recorded in MSigDB transcription factor motif sets

USP1 has its expression controlled by AHR; E2F1; EGR1; PCBP1; REPIN1; SP1; TCF12; TCF3; TFCP2; TFDP1; ZEB1.